# Sik3

Organism: Mus musculus
Source: miEAA, miRTarBase mature

microRNAs (7):
mmu-miR-1197-3p, mmu-miR-149-5p, mmu-miR-3074-5p, mmu-miR-3095-3p, mmu-miR-501-5p, mmu-miR-691, mmu-miR-692
